WP44 IL 5 signaling pathway
Rattus norvegicus, miEAA, miRWalk Pathways mature

microRNAs (4):
- rno-miR-24-3p
- rno-miR-222-3p
- rno-miR-290
- rno-miR-221-3p
